Organism: Rattus norvegicus
Source: Alliance of Genome Resources disease annotations
Evidence codes: IEA electronic annotation

Associated genes (19):
- Il17a (interleukin 17A): implicated via orthology, IEA based on IL17A (Hsa)
- RT1-M10-ps4 (RT1 class I, locus M10, pseudogene 4): implicated via orthology, IEA based on HLA-B (Hsa)
- Mill1 (MHC I like leukocyte 1): implicated via orthology, IEA based on MICA (Hsa)
- Adipoq (adiponectin, C1Q and collagen domain containing): marker via orthology, IEA based on ADIPOQ (Hsa)
- RT1-CE14 (RT1 class I, locus CE14): implicated via orthology, IEA based on HLA-B (Hsa)
- RT1-Db1 (RT1 class II, locus Db1): implicated via orthology, IEA based on HLA-DRB1 (Hsa)
- H2-m10.6l (histocompatibility 2, M region locus 10.6 like): implicated via orthology, IEA based on HLA-B (Hsa)
- RT1-A2 (RT1 class Ia, locus A2): implicated via orthology, IEA based on HLA-B (Hsa)
- RT1-CE16 (RT1 class I, locus CE16): implicated via orthology, IEA based on HLA-B (Hsa)
- RT1-A1 (RT1 class Ia, locus A1): implicated via orthology, IEA based on HLA-B (Hsa)
- Tnf (tumor necrosis factor): marker via orthology, IEA based on TNF (Hsa)
- RT1-CE11 (RT1 class I, locus CE11): implicated via orthology, IEA based on HLA-B (Hsa)
- RT1-CE2 (RT1 class I, locus CE2): implicated via orthology, IEA based on HLA-B (Hsa)
- Gc (vitamin D binding protein): marker via orthology, IEA based on GC (Hsa)
- RT1-Db2 (RT1 class II, locus Db2): implicated via orthology, IEA based on HLA-DRB1 (Hsa)
- Vdr (vitamin D receptor): marker via orthology, IEA based on VDR (Hsa)
- RT1-M2 (RT1 class Ib, locus M2): implicated via orthology, IEA based on HLA-B (Hsa)
- RT1-S3 (RT1 class Ib, locus S3): implicated via orthology, IEA based on HLA-B (Hsa)
- RT1-CE1 (RT1 class I, locus1): implicated via orthology, IEA based on HLA-B (Hsa)

Disease: Mycobacterium avium complex disease
A primary bacterial infectious disease that results in infection, has material basis in Mycobacterium avium complex (MAC), which is transmitted by inhalation or transmitted by ingestion of via the respiratory or gastrointestinal tract respectively. The bacteria cause disseminated infection in HIV infected people, while pulmonary disease in immunocompetent persons.
Identifier: DOID:2755
Synonyms: Infection due to Mycobacterium intracellulare; MAC disease; Mycobacterium avium complex; Mycobacterium avium infection; Mycobacterium Avium-Intracellulare Infection; Mycobacterium intracellulare Infection
Parent terms: is a primary bacterial infectious disease; is a Nontuberculous Mycobacterium Infections
